Organism: Homo sapiens
Source: miEAA, NPInter mature

microRNAs (17):
hsa-miR-1-3p, hsa-miR-143-3p, hsa-miR-146a-3p, hsa-miR-185-3p, hsa-miR-206, hsa-miR-296-3p, hsa-miR-301a-3p, hsa-miR-3065-3p, hsa-miR-3179, hsa-miR-3185, hsa-miR-330-3p, hsa-miR-4306, hsa-miR-4312, hsa-miR-570-3p, hsa-miR-613, hsa-miR-641, hsa-miR-758-3p

microRNA set: POLR2G
